# actin filament depolymerization

Organism: Homo sapiens
Source: Harmonizome dataset GO Biological Process Annotations 2025
Set type: biological process
Association: gene-biological process associations from curated gene annotations
Measurement: association by literature curation

Disassembly of actin filaments by the removal of actin monomers from a filament. (Gene Ontology, GO_0030042)

Genes (11):
- GSN (gelsolin)
- WDR1 (WD repeat domain 1)
- MICAL2 (microtubule associated monooxygenase, calponin and LIM domain containing 2)
- TWF1 (twinfilin actin binding protein 1)
- MICAL1 (microtubule associated monooxygenase, calponin and LIM domain containing 1)
- TWF2 (twinfilin actin binding protein 2)
- DSTN (destrin, actin depolymerizing factor)
- VIL1 (villin 1)
- CFL2 (cofilin 2)
- MICAL3 (microtubule associated monooxygenase, calponin and LIM domain containing 3)
- VPS72 (vacuolar protein sorting 72 homolog)

Link: http://amigo.geneontology.org/amigo/term/GO:0030042
